# adrenomedullin binding

Organism: Bos taurus
Source: Gene Ontology annotations
Aspect: molecular function
Evidence codes: IEA electronic annotation

Binding to adrenomedullin (AM).

Genes annotated directly (2):
- RAMP2 (receptor activity modifying protein 2): enables, IEA
- CALCRL (calcitonin receptor like receptor): enables, IEA

Identifier: GO:1990409
Synonyms: AM binding
Parent terms: is a calcitonin family binding
